microRNA set: Hsp90aa1
Species: Rattus norvegicus
Database: miEAA, miRTarBase mature

microRNAs (1):
- rno-miR-1-3p
